# FZD5

Organism: Homo sapiens
Source: miEAA, miRTarBase mature

microRNAs (50):
hsa-let-7a-3p, hsa-let-7b-3p, hsa-let-7f-1-3p, hsa-miR-1277-5p, hsa-miR-148a-3p, hsa-miR-148b-3p, hsa-miR-149-5p, hsa-miR-152-3p, hsa-miR-190a-3p, hsa-miR-216b-5p, hsa-miR-23a-3p, hsa-miR-24-3p, hsa-miR-26b-5p, hsa-miR-29c-3p, hsa-miR-300, hsa-miR-3065-5p, hsa-miR-3611, hsa-miR-3672, hsa-miR-369-3p, hsa-miR-374a-5p, hsa-miR-374b-5p, hsa-miR-381-3p, hsa-miR-3924, hsa-miR-410-3p, hsa-miR-4666a-3p,
hsa-miR-4670-3p, hsa-miR-4693-3p, hsa-miR-5011-5p, hsa-miR-505-3p, hsa-miR-515-5p, hsa-miR-518a-5p, hsa-miR-520g-3p, hsa-miR-520h, hsa-miR-526b-5p, hsa-miR-527, hsa-miR-548aw, hsa-miR-5692b, hsa-miR-5692c, hsa-miR-574-5p, hsa-miR-595, hsa-miR-656-3p, hsa-miR-6818-5p, hsa-miR-6864-3p, hsa-miR-6867-5p, hsa-miR-7-1-3p, hsa-miR-7-2-3p, hsa-miR-7159-5p, hsa-miR-8055, hsa-miR-873-3p, hsa-miR-98-3p
